Organism: Homo sapiens
Source: Enrichr library Cancer Cell Line Encyclopedia
Set type: genes highly expressed in a cancer cell line relative to other lines
Resource: https://portals.broadinstitute.org/ccle/home

Genes (164):
ABCA8, ABCA9, ABI3BP, ACAN, ACTC1, ACVRL1, ADAM12, ADAMTS2, ADAMTSL1, ADCY4, ADGRL4, ADH1B, ANGPTL1, ANKRD35, ARSB, ASPN, ATOH8, BGN, BMPER, BST1, C11orf87, C1QTNF1, CACNB4, CALHM5, CCN4,
CD248, CEMIP, CERCAM, CH25H, CHSY3, CLDN11, CLEC3B, CMKLR2, CNTN3, COL15A1, COL5A3, COL6A1, COMP, COX7A1, CRLF1, CTF1, CTSK, CXCL12, CXCL6, CYGB, DCN, DNASE1L3, DOK5, EBF2, EBF3,
ELN, EMILIN2, EMX2, EMX2OS, EN1, ENG, EPHA5, ERCC6, ESM1, FAM20A, FAM228A, FBLN2, FBLN5, FBXL9P, FGF16, FGF7, FGL2, FMOD, FNDC1, FOLR3, FOXC2, FZD4, GLB1L, GPR68, GREM1,
GREM2, HAPLN1, HAS1, HHIP, HIC1, HSD11B1, HSPB2, HSPB6, HSPB7, IL33, IL6, ISLR, ITGA11, ITGBL1, KCND2, KCNK2, KCTD16, KRTAP1-5, LACC1, LAMA2, LIMS2, LOC100134259, LOC100505491, LOC100507054, LOC100507165,
LOC100507193, LOC100507632, LOC152742, LOC729420, LRP1, LRRC15, LRRC2, LRRC32, LRRN4CL, LTBP2, MEDAG, MEOX2, MFAP5, MOXD1, MRGPRF, MXRA8, NAALADL1, NGF, NKAPL, NTM, OPCML, OPN1SW, OSR1, PAMR1, PAPPA,
PDGFRA, PDGFRB, PENK, PF4V1, PGBD3, PI16, PLA2G5, PLAC9, PLPPR4, PODN, POSTN, PRG4, PRKG1, PRRX2, PTGIS, RCN3, RECK, RGS4, RMDN2, SCRG1, SCUBE3, SEMA7A, SFRP4, SGCG, SGIP1,
SLC66A1LP, SLIT3, SOD3, SULF1, SVEP1, TBX15, TCEAL7, TEK, TMEM204, TRH, TRPC4, TWIST2, VSTM4, XG

Set: HS600T SKIN
